FIP1L1 (Homo sapiens): relations recorded in curated interaction databases

FIP1L1 interacts with APP (BioGRID) [PMID 21832049]; ARHGAP11A (BioGRID) [PMID 32203420]; ARHGAP21 (BioGRID) [PMID 32203420]; ARHGAP26 (BioGRID) [PMID 32203420]; ARHGAP29 (IntAct/BioGRID) [PMID 32203420]; ARL16 (BioGRID) [PMID 35844135]; ASF1A (BioGRID) [PMID 34079125]; ASH2L (DIP) [PMID 19136632]; ATG16L1 (BioGRID) [PMID 30196744]; ATXN2L (BioGRID) [PMID 24981860]; AURKB (BioGRID) [PMID 31586073]; BAP1 (BioGRID) [PMID 35446349]; BMI1 (IntAct) [PMID 34316702]; BPTF (BioGRID) [PMID 35831314]; BRD3 (BioGRID) [PMID 31753913]; BRD4 (BioGRID) [PMID 31239290, 32416067]; C1orf35 (BioGRID) [PMID 24981860]; C8orf33 (BioGRID) [PMID 35271311]; CAPZB (BioGRID) [PMID 35271311]; CBX4 (BioGRID) [PMID 24981860]; CCNT1 (IntAct/BioGRID) [PMID 24981860]; CDC73 (IntAct/DIP) [PMID 19136632]; CDCA5 (IntAct/BioGRID) [PMID 26496610]; CDK9 (BioGRID) [PMID 24981860]; CEP135 (IntAct) [PMID 35709258].
FIP1L1 interacts with CEP170P1 (IntAct/BioGRID) [PMID 26496610]; CEP63 (IntAct) [PMID 35709258]; CHD3 (BioGRID) [PMID 28977666]; CHD4 (BioGRID) [PMID 28977666]; CHMP4C (BioGRID) [PMID 31586073]; CIT (BioGRID) [PMID 31586073]; CLK2 (IntAct/BioGRID) [PMID 23602568]; COPS5 (IntAct/BioGRID) [PMID 21145461]; CPEB1 (IntAct/BioGRID) [PMID 35140242]; CPSF1 (IntAct/DIP/BioGRID) [PMID 14749727, 19136632, 22939629, 24981860, 26344197, 26496610 and 5 more]; CPSF2 (IntAct/DIP/BioGRID) [PMID 14749727, 19136632, 22939629, 24981860, 26344197, 26496610 and 3 more]; CPSF3 (IntAct/DIP/BioGRID) [PMID 14749727, 19136632, 22939629, 24981860, 26496610, 35177536 and 1 more]; CPSF4 (IntAct/BioGRID/HPRD) [PMID 14749727, 16189514, 24981860, 25416956, 26496610, 28514442 and 6 more]; CPSF4L (IntAct/BioGRID) [PMID 26186194, 28514442, 33961781]; CPSF6 (BioGRID) [PMID 35271311]; CPSF7 (BioGRID) [PMID 24981860]; CRTAP (IntAct/BioGRID) [PMID 26496610]; CSNK1D (BioGRID) [PMID 24981860]; CSNK2A1 (IntAct/BioGRID) [PMID 22113938]; CSNK2A2 (BioGRID) [PMID 35271311]; CSTF1 (IntAct/BioGRID) [PMID 26496610]; CSTF2 (IntAct/DIP/BioGRID) [PMID 19136632, 26496610]; CSTF2T (IntAct/BioGRID) [PMID 14749727, 26496610]; CSTF3 (IntAct/DIP/BioGRID) [PMID 14749727, 19136632, 26496610]; CTR9 (DIP) [PMID 19136632].
FIP1L1 interacts with CTTN (BioGRID) [PMID 24981860]; CUL3 (BioGRID) [PMID 35563538]; CUL7 (BioGRID) [PMID 24711643]; DAP3 (BioGRID) [PMID 35831314]; DCAF13 (BioGRID) [PMID 24981860]; DDRGK1 (BioGRID) [PMID 32807901]; DDX23 (BioGRID) [PMID 34079125]; DDX41 (IntAct) [PMID 25920683]; DDX42 (BioGRID) [PMID 24981860]; DDX56 (BioGRID) [PMID 24981860]; DHX40 (BioGRID) [PMID 34079125]; DHX8 (BioGRID) [PMID 34079125]; DISC1 (IntAct) [PMID 29961565]; DOT1L (BioGRID) [PMID 35850772]; DTX2 (BioGRID) [PMID 35198878]; DYRK2 (IntAct/BioGRID) [PMID 32707033]; EAF1 (BioGRID) [PMID 26186194]; EIF5A (BioGRID) [PMID 24981860]; EP300 (BioGRID) [PMID 33742100]; ESR1 (BioGRID) [PMID 26487511]; ESR2 (IntAct) [PMID 21182203]; EZH2 (BioGRID) [PMID 24457600]; FAM76B (BioGRID) [PMID 24981860]; FOS (IntAct) [PMID 20195357]; FOXA1 (BioGRID) [PMID 27926873].
FIP1L1 interacts with FOXL2 (IntAct/BioGRID) [PMID 25609649]; GLDC (BioGRID) [PMID 34244482]; GOLGA2 (IntAct/BioGRID) [PMID 25416956]; GRAMD4 (BioGRID) [PMID 34841685]; GSK3B (IntAct) [PMID 17353931]; H1-2 (BioGRID) [PMID 26344197]; H4C1 (BioGRID) [PMID 30804502]; H4C11 (BioGRID) [PMID 30804502]; H4C12 (BioGRID) [PMID 30804502]; H4C13 (BioGRID) [PMID 30804502]; H4C14 (BioGRID) [PMID 30804502]; H4C15 (BioGRID) [PMID 30804502]; H4C16 (BioGRID) [PMID 30804502]; H4C2 (BioGRID) [PMID 30804502]; H4C3 (BioGRID) [PMID 30804502]; H4C4 (BioGRID) [PMID 30804502]; H4C5 (BioGRID) [PMID 30804502]; H4C6 (BioGRID) [PMID 30804502]; H4C8 (BioGRID) [PMID 30804502]; H4C9 (BioGRID) [PMID 30804502]; HDAC9 (IntAct/BioGRID) [PMID 23752268]; HDLBP (BioGRID) [PMID 36244648]; HMGB1 (IntAct/BioGRID) [PMID 29721183]; HNRNPA1 (IntAct/BioGRID) [PMID 22446626, 34079125]; JUN (IntAct) [PMID 25609649].
FIP1L1 interacts with KDF1 (BioGRID) [PMID 32239614]; KIF14 (BioGRID) [PMID 31586073]; KIF20A (BioGRID) [PMID 31586073]; KIF21A (IntAct/BioGRID) [PMID 26496610]; KIF2A (IntAct/BioGRID) [PMID 26496610]; KMT2C (DIP) [PMID 19136632]; KRAS (BioGRID) [PMID 27684187]; LATS1 (BioGRID) [PMID 35941108]; LEO1 (DIP) [PMID 19136632]; LIG4 (BioGRID) [PMID 22990118]; LIN28A (IntAct) [PMID 34816099]; LLGL2 (IntAct/BioGRID) [PMID 26496610]; LRPAP1 (BioGRID) [PMID 24981860]; LSS (IntAct/BioGRID) [PMID 26496610]; MALAT1 (BioGRID) [PMID 28973437]; MCM7 (IntAct) [PMID 23764002]; MED4 (IntAct/BioGRID) [PMID 25281560]; MEPCE (BioGRID) [PMID 24981860]; METTL17 (BioGRID) [PMID 24981860]; MFAP1 (BioGRID) [PMID 24981860]; MIR128-2 (BioGRID) [PMID 28431233]; MIR15B (BioGRID) [PMID 28431233]; MIR16-2 (BioGRID) [PMID 28431233]; MIR19A (BioGRID) [PMID 28431233]; MIR19B1 (BioGRID) [PMID 28431233].
FIP1L1 interacts with MIR205 (BioGRID) [PMID 28431233]; MIR221 (BioGRID) [PMID 28431233]; MIR34A (BioGRID) [PMID 28431233]; MIR34B (BioGRID) [PMID 28431233]; MIR9-3 (BioGRID) [PMID 28431233]; MIR92A1 (BioGRID) [PMID 28431233]; MIR92A2 (BioGRID) [PMID 28431233]; MIRLET7B (BioGRID) [PMID 28431233]; MIRLET7G (BioGRID) [PMID 28431233]; MIRLET7I (BioGRID) [PMID 28431233]; MKI67 (IntAct/BioGRID) [PMID 26949251]; MYC (BioGRID) [PMID 29467282, 30415952, 35013218, 36424410]; MYCN (BioGRID) [PMID 35013218]; NAA10 (IntAct/BioGRID) [PMID 25416956]; NBEAL2 (IntAct) [PMID 29187380]; NCBP1 (IntAct) [PMID 32960270]; NCBP2 (IntAct) [PMID 32960270]; NSRP1 (BioGRID) [PMID 24981860]; NTRK1 (BioGRID) [PMID 25921289]; NUAK2 (IntAct/BioGRID) [PMID 32707033]; NUDT21 (BioGRID) [PMID 24981860]; NUFIP2 (BioGRID) [PMID 24981860]; NUP153 (BioGRID) [PMID 22939629]; OBSL1 (BioGRID) [PMID 24711643]; ODF2 (IntAct) [PMID 35709258].
FIP1L1 interacts with OGT (BioGRID) [PMID 32994395]; P4HA1 (IntAct/BioGRID) [PMID 26496610, 33961781]; P4HA2 (IntAct/BioGRID) [PMID 26496610, 33961781]; P4HB (IntAct/BioGRID) [PMID 26496610]; PAF1 (DIP) [PMID 19136632]; PAPOLA (BioGRID) [PMID 14749727]; PARP1 (BioGRID) [PMID 35013556]; PCF11 (BioGRID) [PMID 26344197]; PDHA1 (IntAct/BioGRID) [PMID 29128334]; PDIA4 (BioGRID) [PMID 35831314]; PIK3R2 (IntAct) [PMID 28169297]; PLEKHA4 (BioGRID) [PMID 31091453]; PML (IntAct/BioGRID) [PMID 26496610]; POLK (IntAct/BioGRID) [PMID 26496610]; POP1 (BioGRID) [PMID 24981860]; PPIL4 (BioGRID) [PMID 24981860]; PPP1CC (BioGRID) [PMID 30344098]; PPP1R10 (BioGRID) [PMID 24981860]; PRC1 (BioGRID) [PMID 31586073]; PRMT1 (BioGRID) [PMID 34728620]; PRMT2 (IntAct/BioGRID) [PMID 23455924, 35914814]; PRMT6 (IntAct/BioGRID) [PMID 23455924]; PRP4K (BioGRID) [PMID 24981860]; PRPF38A (BioGRID) [PMID 24981860]; PRPF40A (BioGRID) [PMID 24981860].
FIP1L1 interacts with PSPC1 (BioGRID) [PMID 24981860]; PTBP3 (IntAct) [PMID 22575643]; RAD18 (BioGRID) [PMID 31076518]; RAF1 (BioGRID) [PMID 36244648]; RB1 (IntAct) [PMID 34591642]; RBBP5 (DIP) [PMID 19136632]; RBM14 (BioGRID) [PMID 35271311]; RBM25 (BioGRID) [PMID 24981860]; RC3H1 (BioGRID) [PMID 30209976]; RECQL4 (BioGRID) [PMID 29229926]; RNF2 (BioGRID) [PMID 24457600]; RNF31 (BioGRID) [PMID 27545878]; RNF43 (BioGRID) [PMID 34702444, 35676246]; RNPS1 (BIND) [PMID 14729963]; RPS19 (BioGRID) [PMID 24981860]; RUNX1 (BioGRID) [PMID 28533407]; SART1 (BioGRID) [PMID 24981860]; SEC16A (IntAct/BioGRID) [PMID 26496610]; SF3B4 (BioGRID) [PMID 24981860]; SGTA (BioGRID) [PMID 25416956]; SIRT6 (BioGRID) [PMID 34244565]; SNIP1 (BioGRID) [PMID 30404004]; SNRNP70 (BioGRID) [PMID 29802200]; SNRPA (BioGRID) [PMID 35271311]; SNRPC (BioGRID) [PMID 35271311].
FIP1L1 interacts with SNW1 (IntAct/BioGRID) [PMID 20467437]; SRPK2 (BioGRID) [PMID 26167880]; SRRM2 (BioGRID) [PMID 16159877]; STAU1 (BioGRID) [PMID 23125841, 36232890]; SUZ12 (BioGRID) [PMID 24457600]; SWSAP1 (IntAct) [PMID 31665741]; SYDE2 (IntAct/BioGRID) [PMID 32203420]; SYMPK (IntAct/DIP/BioGRID) [PMID 19136632, 24981860, 26496610, 35177536]; TAF2 (BioGRID) [PMID 24981860]; TFAP2C (IntAct) [PMID 24835590]; TIAM1 (IntAct/BioGRID) [PMID 32203420]; TIPARP (BioGRID) [PMID 35439318]; TNIP2 (BioGRID) [PMID 27609421]; TOP1 (BioGRID) [PMID 24981860]; TOX4 (BioGRID) [PMID 24981860]; TRIM67 (BioGRID) [PMID 36215168]; TSPYL5 (IntAct/BioGRID) [PMID 24981860]; UFL1 (BioGRID) [PMID 32807901]; VAV3 (IntAct/BioGRID) [PMID 32203420]; WDR33 (IntAct/BioGRID) [PMID 22939629, 24981860, 26496610, 29274231, 29358758, 29540792 and 1 more]; WDR5 (BioGRID) [PMID 33022573]; WDR82 (BioGRID) [PMID 24981860]; WWOX (IntAct/BioGRID) [PMID 16055720, 24550385]; WWP2 (IntAct/BioGRID) [PMID 26496610, 31048545]; XPO1 (BioGRID) [PMID 26673895].
FIP1L1 interacts with YWHAG (IntAct/BioGRID) [PMID 36931259]; YY1 (BioGRID) [PMID 24981860]; ZC3H18 (IntAct/BioGRID) [PMID 28514442, 29298432, 33961781]; ZMYND19 (IntAct/BioGRID) [PMID 25416956]; ZRANB1 (BioGRID) [PMID 35944360].
FIP1L1 is affected by zinc(2+) (IntAct) [PMID 14681455, 29208711, 29358758, 33122294, 35177536].
FIP1L1 is in a complex with CPSF1 (IntAct/CORUM) [PMID 14681455, 14749727, 29208711, 29358758, 33122294, 35177536]; CPSF2 (IntAct/CORUM) [PMID 14681455, 14749727, 29208711, 29358758, 33122294, 35177536]; CPSF3 (IntAct/CORUM) [PMID 14681455, 14749727, 29208711, 29358758, 33122294, 35177536]; CPSF4 (IntAct/CORUM) [PMID 14681455, 14749727, 29208711, 29358758, 33122294, 35177536]; SYMPK (IntAct) [PMID 14681455, 29208711, 29358758, 33122294, 35177536]; WDR33 (IntAct) [PMID 14681455, 29208711, 29358758, 33122294, 35177536].